Set: Decreased Palatal Shelf Size MP:0031462
Species: Mus musculus
Database: Enrichr library MGI Mammalian Phenotype Level 4 2024
Set type: genes associated with a phenotype
Resource: http://www.informatics.jax.org/

Genes (14):
Cask Dph1 Esrp1 Fgf9 Golgb1 Hand2 Tbx1 Myh10 Prickle1 Sp8 Tbx2 Tgfbr3 Vangl2 Zeb1
